Relations of Homo sapiens NBPF15 in curated interaction databases, through Pathway Commons

NBPF15 interacts with F2RL1 (IntAct/BioGRID) [PMID 28298427]; FMR1 (IntAct) [PMID 31413325]; FXR1 (IntAct/BioGRID) [PMID 21653829]; KDM1A (BioGRID) [PMID 23455924]; NEK4 (IntAct/BioGRID) [PMID 25798074]; NR3C1 (BioGRID) [PMID 31182584]; PACS2 (IntAct) [PMID 23455924].